Term: ICD10:L71
Species: Homo sapiens
Database: DISEASES (Jensen lab), knowledge channel; confidence from 1 to 5

Genes annotated directly: confidence 5, MedlinePlus (4):
HLA-DQB1 HLA-DRB1 HLA-DQA1 GSTM1
